FRK (Homo sapiens): relations recorded in curated interaction databases

FRK interacts with ABI1 (IntAct) [PMID 20598684]; ARCN1 (IntAct/BioGRID) [PMID 32707033]; AURKB (IntAct/BioGRID) [PMID 32707033]; BCR (IntAct/BioGRID) [PMID 32707033]; BNIP2 (IntAct/BioGRID) [PMID 21516116, 25416956, 31515488, 32296183]; CAMK4 (IntAct/BioGRID) [PMID 32707033]; CAPZA1 (IntAct/BioGRID) [PMID 32707033]; CAPZA2 (IntAct/BioGRID) [PMID 32707033]; CNOT1 (IntAct/BioGRID) [PMID 32707033]; CSK (IntAct/BioGRID) [PMID 23455922, 28514442, 33961781]; DDX23 (IntAct/BioGRID) [PMID 32707033]; DHX30 (IntAct/BioGRID) [PMID 32707033]; DYNC1H1 (IntAct/BioGRID) [PMID 32707033]; EGFR (IntAct/BioGRID) [PMID 24658140, 25402006, 31980649]; FYN (BioGRID) [PMID 10229084]; GNB1 (IntAct/BioGRID) [PMID 32707033]; GRK2 (IntAct/BioGRID) [PMID 32707033]; GRK4 (IntAct/BioGRID) [PMID 32707033]; GTF3C4 (IntAct/BioGRID) [PMID 32707033]; HNF4A (BIND) [PMID 14988562]; HSP90AA1 (BioGRID) [PMID 22939624]; HSP90AB1 (IntAct) [PMID 22939624]; IMMT (IntAct/BioGRID) [PMID 32707033]; JAGN1 (BioGRID) [PMID 36736316]; KHDRBS1 (BioGRID) [PMID 22745667].
FRK interacts with LATS2 (IntAct/BioGRID) [PMID 32707033]; MKI67 (IntAct/BioGRID) [PMID 32707033]; MKNK1 (IntAct/BioGRID) [PMID 32707033]; MRPL14 (IntAct/BioGRID) [PMID 32707033]; MRPL2 (IntAct/BioGRID) [PMID 32707033]; NUP210 (IntAct/BioGRID) [PMID 32707033]; OXSR1 (IntAct/BioGRID) [PMID 32707033]; PAG1 (BioGRID) [PMID 36736316]; PCBP1 (IntAct/BioGRID) [PMID 26186194, 28514442, 33961781]; PDCD11 (IntAct/BioGRID) [PMID 32707033]; PDK4 (IntAct/BioGRID) [PMID 32707033]; PIM3 (IntAct/BioGRID) [PMID 32707033]; PRPF4 (IntAct/BioGRID) [PMID 32707033]; PSMD5 (BioGRID) [PMID 36736316]; PTEN (IntAct/BioGRID) [PMID 19345329]; RAC1 (IntAct) [PMID 17318185]; RANBP2 (IntAct/BioGRID) [PMID 32707033]; RB1 (BIND/IntAct/BioGRID/HPRD) [PMID 7664264]; RPS6KA1 (IntAct/BioGRID) [PMID 32707033]; SF3B4 (IntAct/BioGRID) [PMID 21516116, 25416956]; SKAP2 (BioGRID) [PMID 29568343]; SMC4 (IntAct/BioGRID) [PMID 32707033]; SNRNP70 (IntAct/BioGRID) [PMID 32707033]; SNTB2 (IntAct/BioGRID) [PMID 32707033]; STAT3 (IntAct) [PMID 24735922].
FRK interacts with TBCK (IntAct/BioGRID) [PMID 32707033]; TEC (IntAct/BioGRID) [PMID 32707033]; YAP1 (BioGRID) [PMID 35723276].